Cell type: T cells, Spinal cord
Species: Mus musculus
Database: singleCellBase
Subtypes: T helper cells
Papers: Angiopoietin-2 blockade ameliorates autoimmune neuroinflammation by inhibiting leukocyte recruitment into the CNS | Neonatal microglia-organized scar-free spinal cord repair
Tissue: Spinal cord

Markers, PMID 32149735 (4):
Cd3e, Cd3d, Cd3g, Cd4

Markers, PMID 33029008 (2):
Trbc1, Trbc2
